# Primary Systemic Amyloidosis

Organism: Homo sapiens
Source: DisGeNET, all sources
Class: Neoplastic Process

Score 0.1 to 0.3 (1):
- TTR (transthyretin)

Score below 0.1, mostly text-mined (26):
APOA1, APCS, B2M, CALR, GSN, LYZ, MEFV, TNF, ACHE, AGER, APOA2, APOA4, APOE, APP, CRP, FGA, IGSF3, LECT2, PRNP, SAA1, TRIM21, IGKV3D-15, IGKV1D-8, IGKV3-20, IGKV2-29,
BMS1P20

UMLS: C0281479
